congenital myopathy 20
Homo sapiens, Rat Genome Database disease ontology annotations

A congenital myopathy that has material basis in homozygous or compound heterozygous mutation in the RYR3 gene on chromosome 15q13 and that shows wide phenotypic variability. Some patients present in early childhood with proximal muscle weakness affecting the lower and upper limbs resulting in difficulties running and climbing, whereas others present soon after birth with congenital limb or distal contractures.

Identifier: DOID:0081352
Synonyms: CMYO20; CMYP20
Parent terms: is a autosomal recessive disease; is a congenital myopathy
Evidence codes: IAGP association of genotype and phenotype

Genes annotated directly (1):
- RYR3 (ryanodine receptor 3): IAGP from ClinVar; IAGP from OMIM; IAGP from ClinVar PMID:17576681; 2 more
